PMC3130692-1471-2105-12-205-S2.DOC-0-AAK1 AAK1
Homo sapiens, Enrichr library Rummagene kinases

Study: PMC3130692
Set type: gene sets mined from supplementary tables of open-access papers
Resource: https://rummagene.com/

Genes (118):
ACP1, ACVR2B, AFF4, AK2, ANAPC7, APRT, ATF7IP, AURKA, BCAS2, BUB3, CALR, CBR1, CDK12, CHUK, CLU, COPS3, CS, CSNK1G3, CUL2, DDOST, DHX9, DNM2, DUT, EEF1E1, EIF3A,
EIF3K, EMC1, EPHB4, EXOSC4, FSCN1, GAPVD1, GLOD4, GOT1, GSPT1, H1-4, HNRNPA3, HNRNPM, HYOU1, IMPDH2, KIR2DL1, KIR2DL2, KIR2DL3, KIR2DL4, KIR2DL5A, KIR2DL5B, KIR2DP1, KIR2DS1, KIR2DS2, KIR2DS3, KIR2DS4,
KIR2DS5, KIR3DL1, KIR3DL2, KIR3DL3, KIR3DP1, KIR3DS1, LILRA1, LILRA2, LILRA3, LILRA4, LILRA6, LILRB1, LILRB2, LILRB5, LRRC59, MAGOH, MAP4K5, MARK3, MCM7, MNAT1, MSH6, NAA50, NDUFS1, NHERF2, NUDT5,
PAFAH1B2, PDCD10, PDIA3, PFDN2, PGD, PKM, POLR1B, PPP1R13B, PRKCB, PRPSAP1, PSMB3, PSMD1, PSMD7, PYCR2, RAN, RBM14, RBM14-RBM4, RHOB, RPA3, RPL31, RPN1, RPS28, RRP12, SACK1H, SDHB,
SET, SETSIP, SHC1, SNRNP200, SORD, SRRM2, STK24, STRN4, TBCE, TFAM, TMX1, TPM3, TRIP11, TXNDC17, UBE2I, UGGT1, VDAC3, WEE1
